# interleukin-18-mediated signaling pathway

Organism: Xenopus tropicalis
Source: Gene Ontology annotations
Aspect: biological process
Evidence codes: IBA biological aspect of ancestor

The series of molecular signals initiated by interleukin-18 binding to its receptor on the surface of a target cell, and ending with the regulation of a downstream cellular process, e.g. transcription.

Genes annotated directly (1):
- il18rap (interleukin 18 receptor accessory protein): involved in, IBA

Identifier: GO:0035655
Synonyms: interleukin-18-mediated signalling pathway
Parent terms: is a cytokine-mediated signaling pathway; part of cellular response to interleukin-18
